GO term: circadian sleep/wake cycle
Species: Mus musculus
Database: Gene Ontology annotations
Description: The cycle from wakefulness through an orderly succession of sleep states and stages that occurs on an approximately 24 hour rhythm.
Identifier: GO:0042745
Parent terms: is a circadian behavior
Child terms with annotated genes: circadian sleep/wake cycle process (4)
Aspect: biological process
Evidence codes: IMP mutant phenotype; ISO sequence orthology

Genes annotated directly (5):
- Ahcy (S-adenosylhomocysteine hydrolase): involved in, ISO
- Nlgn3 (neuroligin 3): involved in, ISO
- Bloc1s6 (biogenesis of lysosomal organelles complex-1, subunit 6, pallidin): acts upstream of or within, IMP PMID:30498428 | involved in, IMP PMID:30498428
- Npas2 (neuronal PAS domain protein 2): acts upstream of or within, IMP PMID:12843397
- Cntnap2 (contactin associated protein-like 2): involved in, IMP PMID:32889171

Further genes annotated to more specific terms (4):
Btbd9, Gabrb3, Hcrtr2, Pln
